# flavanone 7-O-beta-glucosyltransferase activity

Organism: Mus musculus
Source: Gene Ontology annotations
Aspect: molecular function
Evidence codes: IEA electronic annotation

Catalysis of the reaction: a flavanone + UDP-D-glucose = a flavanone 7-O-beta-D-glucoside + UDP.

Genes annotated directly (1):
- Ugt3a1 (UDP glycosyltransferases 3 family, polypeptide A1): enables, IEA

Identifier: GO:0047243
Parent terms: is a UDP-glucosyltransferase activity
